Protein TCFCP2L1-20362541
Mus musculus, Enrichr library ESCAPE

Study: PMID:20362541
Set type: gene sets from embryonic stem cell studies: binding targets, perturbation responses, interactions and screen hits
Resource: http://www.maayanlab.net/ESCAPE/

Genes (91):
- 1600027RIK
- Actl6a (actin-like 6A)
- Adnp (activity-dependent neuroprotective protein)
- Akap8 (A kinase anchor protein 8)
- Arid1a (AT-rich interaction domain 1A)
- Asf1a (anti-silencing function 1A histone chaperone)
- Bptf (bromodomain PHD finger transcription factor)
- Brd8 (bromodomain containing 8)
- Cabin1 (calcineurin binding protein 1)
- Camsap3 (calmodulin regulated spectrin-associated protein family, member 3)
- Champ1 (chromosome alignment maintaining phosphoprotein 1)
- Chd4 (chromodomain helicase DNA binding protein 4)
- Dmap1 (DNA methyltransferase 1-associated protein 1)
- Dpf2 (double PHD fingers 2)
- Ehmt1 (euchromatic histone methyltransferase 1)
- Emsy (EMSY, BRCA2-interacting transcriptional repressor)
- Ep400 (E1A binding protein p400)
- Esrrb (estrogen related receptor, beta)
- Gatad2a (GATA zinc finger domain containing 2A)
- Gatad2b (GATA zinc finger domain containing 2B)
- Grhl2 (grainyhead like transcription factor 2)
- Hcfc1 (host cell factor C1)
- Hdac1 (histone deacetylase 1)
- Hdac2 (histone deacetylase 2)
- Hells (helicase, lymphoid specific)
- Hnrnpab (heterogeneous nuclear ribonucleoprotein A/B)
- Ing3 (inhibitor of growth family, member 3)
- Rif1 (replication timing regulatory factor 1)
- Kansl3 (KAT8 regulatory NSL complex subunit 3)
- Kdm1a (lysine (K)-specific demethylase 1A)
- Klf5 (Kruppel-like transcription factor 5)
- L1td1 (LINE-1 type transposase domain containing 1)
- L3mbtl2 (L3MBTL2 polycomb repressive complex 1 subunit)
- Lig3 (ligase III, DNA, ATP-dependent)
- Mbd2 (methyl-CpG binding domain protein 2)
- Mbd3 (methyl-CpG binding domain protein 3)
- Mga (MAX gene associated)
- Mideas (mitotic deacetylase associated SANT domain protein)
- Msh2 (mutS homolog 2)
- Msh6 (mutS homolog 6)
- Mta1 (metastasis associated 1)
- Mta2 (metastasis-associated gene family, member 2)
- Mta3 (metastasis associated 3)
- Mybl2 (Myb proto-oncogene like 2)
- Ogt (O-linked N-acetylglucosamine (GlcNAc) transferase (UDP-N-acetylglucosamine:polypeptide-N-acetylglucosaminyl transferase))
- Pcgf6 (polycomb group ring finger 6)
- Peg10 (paternally expressed 10)
- Phc1 (polyhomeotic 1)
- Pnkp (polynucleotide kinase 3'- phosphatase)
- Pogz (pogo transposable element with ZNF domain)
- Polb (polymerase (DNA directed), beta)
- Pou5f1 (POU domain, class 5, transcription factor 1)
- Prkdc (protein kinase, DNA activated, catalytic polypeptide)
- Rbbp7 (retinoblastoma binding protein 7, chromatin remodeling factor)
- Rbm14 (RNA binding motif protein 14)
- Rnf2 (ring finger protein 2)
- Rpa1 (replication protein A1)
- Ruvbl1 (RuvB-like AAA ATPase 1)
- Ruvbl2 (RuvB-like AAA ATPase 2)
- Rybp (RING1 and YY1 binding protein)
- Sall1 (spalt like transcription factor 1)
- Sall4 (spalt like transcription factor 4)
- Satb2 (special AT-rich sequence binding protein 2)
- Sin3a (SIN3 transcription regulator family member A)
- Smarca4 (SWI/SNF related, matrix associated, actin dependent regulator of chromatin, subfamily a, member 4)
- Smarca5 (SNF2 related chromatin remodeling ATPase 5)
- Smarcb1 (SWI/SNF related BAF chromatin remodeling complex subunit B1)
- Smarcc1 (SWI/SNF related BAF chromatin remodeling complex subunit C1)
- Smarcc2 (SWI/SNF related BAF chromatin remodeling complex subunit C2)
- Smarcd1 (SWI/SNF related BAF chromatin remodeling complex subunit D1)
- Smarcd2 (SWI/SNF related BAF chromatin remodeling complex subunit D2)
- Smarce1 (SWI/SNF related BAF chromatin remodeling complex subunit E1)
- Supt16 (SPT16, facilitates chromatin remodeling subunit)
- Tfcp2 (transcription factor CP2)
- Trim33 (tripartite motif-containing 33)
- Trrap (transformation/transcription domain-associated protein)
- Ubp1 (upstream binding protein 1)
- UBQIN4
- Vps72 (vacuolar protein sorting 72)
- Wdr5 (WD repeat domain 5)
- Wiz (widely-interspaced zinc finger motifs)
- Xrcc1 (X-ray repair complementing 1)
- Xrcc5 (X-ray repair complementing 5)
- Xrcc6 (X-ray repair cross complementing 6)
- YEAFS4
- Yeats2 (YEATS domain containing 2)
- Zcchc8 (zinc finger, CCHC domain containing 8)
- Zfp143 (zinc finger protein 143)
- ZFP452
- Zmym4 (zinc finger, MYM-type 4)
- Zzz3 (zinc finger, ZZ domain containing 3)
